Gene list: heart disease
Species: Homo sapiens
Database: Harmonizome dataset GWASdb SNP-Disease Associations
Description: A cardiovascular system disease that involves the heart. (Human Disease Ontology, DOID_114)
Link: http://jjwanglab.org/gwasdb/gwasdb2/gwasdb2/go_trait/DOID:114
Set type: disease
Association: gene-disease associations by manual GWAS curation
Measurement: genetic association by data aggregation from genome-wide association and other genetic association studies

Genes (847):
CLCN6, KLKB1, MTHFR, G6PC2, C1orf167, NPPA, GABRB3, NCSTN, NTM, FSTL4, METTL21C, SLC22A23, NFIB, NR5A2, DLGAP1, TRIO, CCND3, SCN10A, PLXDC2, OLAH, HPS4, NPAS3, NRG3, SSU72, LOC643339,
LMX1A, OFCC1, SRGAP1, CNTNAP5, CCT7, AGR2, SLC7A8, LARGE1, MOB3B, TMEM132D, SDCBP2, WWOX, GCK, ERG, PDE8A, TENM4, MAGI3, GRXCR1, AK5, MACROD2, DOT1L, SDK2, PRDM16, HTR7, TMBIM6,
PLA2G6, STAT4, RGS7, HIP1, SCFD2, SAMD4A, C8orf34, FGF14, TFIP11, CREG2, MYOM1, DAO, SMYD5, MTCL1, HGF, MKLN1, CAMK4, GRIN2A, MSANTD2, ABLIM1, MTHFD1L, SLC24A3, SBF2, FNDC3B, CLIP4,
LRRC4C, NLRC5, TDRP, CD200R1, NR2C2, ST8SIA2, EML5, CLVS1, GLDC, FMN2, OSBPL7, CSMD1, CMTM8, SAXO1, KCNH3, FMNL3, SLC16A9, ATP10A, NRXN1, DST, FREM1, RAB7A, PKD1L1, GLYR1, RGS5,
PRLR, CNTN4, GALNT16, GALNTL6, EDAR, NPAS2, SMOC1, PARD3, PPP6C, CDHR3, PPFIBP2, BCL2, KIF16B, WNT3, TMEM235, ADPGK, PDE6C, BBX, SYCP1, FRY, CEACAM20, COL23A1, LINGO2, MYRIP, PRR16,
LRMDA, RYR3, PTPN13, CEBPE, ANO2, USH2A, TRAPPC8, KSR2, PHF20L1, OR2L13, MAEL, ITPRID1, CCSER1, IL18RAP, MAN2A1, TUT7, ABCB11, PHGDH, DAB1, MAN1A1, ALX4, EIF4E3, TSPAN2, RAP1A, SEMA5A,
PPL, LNX1, LOC100506272, GALNT18, ULK4, ZHX2, CHST8, NKAIN2, ARHGAP42, MARCHF1, BANK1, CHN2, ABCC4, PTPRD, ARMS2, PDZD2, SPRED2, SDHAP3, KCNJ6, ABCG1, N4BP2, KATNB1, CCDC175, SGCZ, CAB39L,
ATRNL1, SLC6A6, GAB1, ADAM19, PTP4A2, PGPEP1L, CX3CR1, CAMK1G, FARSB, UBN1, LOC100287651, ZNF423, PTN, TSHZ2, PRKCA, CLIP1, VKORC1L1, GAD2, CACNA1C, FOXN3, CCDC33, LOC339975, KDM4C, PANX1, MCTP1,
PON3, ADAM9, RARB, CACNA2D3, NAALADL2, PALD1, USP45, ADGRB3, CNTN5, ABCA4, CYLD, BANF2, CDH13, GPR39, MDFIC, COL28A1, TTC23L, FTO, DYNC1I1, ARHGAP15, CNTN3, SPATS1, THSD7A, CMIP, PRDM1,
DPYSL2, EBF1, CDKN2A, SLF2, TADA2A, TTC23, GPM6A, GLIS1, PLEKHA2, LOC339666, RNF8, ALAD, SDK1, SHANK2, LOC100507053, PTCHD4, EXOG, ZFYVE28, PNMA2, NETO1, PHLDB2, NTN1, KCNJ15, DEFB110, ZFP64,
LINC02906, GATA2, IARS1, ING3, DNAJC5B, LOC100506354, TTK, ZNF415, LVRN, ZNF829, CDIN1, PDGFD, PYCR2, TNS4, MICU3, SV2B, PRPF40B, CSMD3, CPT1A, MSI2, FLJ16171, CDK8, MYH15, XPNPEP3, FRMD6,
SMARCA2, DGKH, FGD3, CENPP, CBFA2T3, LOC339622, HPD, DAAM2, KRT76, COL19A1, ACER2, TAFA4, RIN2, ZBTB16, PON1, CYRIB, HS2ST1, ECM2, TMX4, PCDH15, ST8SIA1, SDCCAG8, GPC5, CASP6, STRN4,
IL18R1, CDH9, KRTAP17-1, ST8SIA5, ODF1, FHIT, KLF12, ANKRD44, BRSK2, TRPC7, NSUN2, ZNF702P, SLC30A8, LOC339529, NFASC, LINC00558, ABCA13, MUCL3, FOXJ3, LDLRAD4, THBS4, BAALC, MITF, TNFRSF21, PBX3,
TXNRD1, MIDN, MAP9, MAGI1, SYNE1, SNTB1, RIMS2, ANKRD53, ASPDH, PLD1, APOLD1, MEGF11, PTGER3, NELL1, SLC25A32, TUBGCP3, KALRN, SRI, HAPSTR1, KCNIP4, PACSIN1, CNTNAP2, TSPYL6, RNF149, CEP164,
LMTK2, MATN2, PLA2G4E, PRKAG2, DCAF13, MCTP2, IMPA2, KCTD19, PLEKHG4, OSBPL3, ASTN2, JAKMIP1, FRMD4A, FIP1L1, TUBGCP6, PRKD1, SLCO3A1, ZNF365, RPP30, CDH12, AFF3, ACACB, BTBD9, GYPC, FAF2,
GPR137B, COP1, BEST3, CRACD, TACC2, ABI3BP, SAMD3, KCTD10, MRPL35, ITPR3, SYN3, SCAI, WDFY4, KLHL22, PRKG1, SUSD5, PDE11A, STARD13, BEND7, NFATC1, CDKN1A, GSAP, XYLT2, LRCH1, LINC00240,
SLC9A4, DLC1, ZNF385D, SLC9A9, DLG1, TBC1D15, FARP1, LRRC36, ALPL, BSPRY, AGBL1, SLC22A24, MED11, ZFHX2, EVL, LDB2, GNAO1, COL5A1, CMTM7, PRKDC, EDIL3, ITGA1, AVEN, KLK11, TMEM178A,
ABTB2, SACK1H, KRT35, SPACA3, PAFAH1B1, SLC26A9, COL6A5, PARVB, CASC15, PLCB4, AKAP13, DEGS2, ANXA5, GUCY1A2, MPPED1, MTMR2, DNAH9, MCUB, PLIN3, PHACTR2, SYNJ2, PLB1, ADARB2, TBC1D7, GRB14,
SNX10, PRKG2, ZNF709, SAP30L, PCP4, BORCS5, PDE1C, BORCS8-MEF2B, DGKB, GRIN2B, SGSH, CDH20, IRS2, PCCA, ZFYVE9, CLCN1, DOCK9, NEO1, ZNF525, CCDC59, FFAR4, CXCL12, THRB, FRMD4B, CFAP61,
GPHB5, GCSAML, TENM2, PDSS2, ALOX12B, MOB3A, CARMIL1, NXPH1, ALDH1A1, TRIM55, LOC100507175, IRF2, GAPVD1, NEDD9, TM4SF4, UBE2L3, CTHRC1, PPP2R2C, KCNIP1, STK24, MICAL2, PYHIN1, DTD1, CAPSL, RAD23B,
PLEKHD1, ADAMTS15, TTLL11, TOR3A, UGCG, SH3BGR, FAM20A, LOC100505474, MUSK, EPHB1, ARVCF, HIVEP2, ANKRD40CL, COL22A1, TG, MIPOL1, TBC1D2, KDM3A, SPAG9, PCAT4, NEGR1, RFTN2, KCNQ3, AVL9, LPP,
METTL25, LYST, APBB2, SLC38A3, OPCML, TMEM120B, DLG2, MRPS18A, LGR6, NFXL1, CRTAP, PTPRG, COBL, ATP1A4, PDE4D, CTSC, SLC35F4, SPTLC2, SHB, ZNF568, EYS, SLC39A10, TSPAN18, CHCHD5, PPM1L,
TNNI3K, KCNN3, KCNMA1, VAMP4, NME1, LDLRAD3, GNB1L, LILRB4, CD86, SRGAP3, DCC, HDAC9, LOC100506393, CD2AP, XPR1, EDN1, IL33R, UBE3D, MLLT3, ZNF569, CHST11, NAT8, SLC9A2, IL1R1, IL36R,
HSPB7, CTNNA3, NRP1, BAG3, MAML3, LPA, SLC35F1, ZBTB17, HECTD4, RYR1, NAA25, COL17A1, PTPN11, HCG22, TNNT2, NHERF2, ESRRG, ATXN2, SH2B3, RUNX1, DENND1B, TPD52, ADD2, LMNTD2, CCL28,
DHX16, GRID1, RAF1, BNC2, CDH15, FGF1, TMEM232, ICA1, LINC02915, OTUD7A, DYNC2H1, RPS6KA1, HLA-B, RARRES1, CNKSR3, CADPS, MYO5A, SLCO5A1, KCNH1, ATP6V1C2, ADAMTS12, EXT1, PAIP2B, NRG1, GTF2E2,
NALF1, PIEZO1, ZNF204P, DRC4, RBMS3, EGFLAM, FBXL18, COMMD10, PRTFDC1, ANKRD6, CNTN1, NUGGC, SLC44A3, SLC17A3, DYSF, DAP, PHF11, GNA15, KIF13B, AAK1, ADGRL2, SCN11A, PARVA, ISM1, SORCS1,
NUP98, RANBP17, GABRP, AKAP6, RELN, PRKCE, TDP2, ZNF213, IFRD1, CCDC178, USP47, DNAJC7, SHISA9, ARMC2, TRIM33, CPM, FMN1, NCAM2, MC1R, APCDD1L, REXO4, KCNB2, CALCR, VWC2L, CNGB3,
CNOT2, SCARA3, SOX5, GPR137C, DPYD, EPB41L4A, SMAD9, CPNE7, SLC35F3, DBN1, SEZ6L, LOC145845, BMERB1, ROBO2, PPP6R1, XDH, PPARD, B4GALT1, ERBB4, PLCG2, SULF2, CCNJL, CDHR5, MPZL1, LINC02873,
SPATA17, LHFPL3, RASSF8, CDKAL1, CDH18, TMEM258, GLRX3, IGF2BP2, PSORS1C3, SCIN, BMP6, DCDC2, VSTM1, COL25A1, ATF6, LIN7A, FADS2, ZNF532, TTC6, SFSWAP, FARS2, BMAL1, LOC100129620, MTUS2, HIBADH,
CDH2, CD3E, FOCAD, RELCH, CAMTA1, CD74, KCNU1, LOC100507462, MYLK, LAMC3, STXBP5, MECOM, UPB1, NCOA7, SIPA1L1, GPATCH2, ADCY9, CELF2, DOCK2, CFAP77, PIGN, C7, ETAA1, ANKRD11, FBXL7,
HS3ST4, ATE1, TGFBR3, TNS1, ITPR1, GLI3, CLU, TNFRSF1A, IMMP2L, SLC6A19, POU2AF1, AXIN1, KIRREL3, ARSG, LRRC69, ANO4, DOCK8, STRN3, HCFC2, ACO1, ANPEP, E2F3, SERPINE3, PDIA2, BIVM,
BMPER, NLRP4, SPEN, ATXN1, CRNKL1, NALCN, RPS6KA2, GABRB2, ERICH3, LMNTD1, STXBP6, PLCL2, LOC100652894, NDUFB10, CHRNA6, NEDD4, SMYD3, NIPAL4, USP22, PPP2R2B, KIAA1217, TRAPPC11, PPP1R9B, ADGRE1, STAMBPL1,
PRDM7, ROR1, CDC42BPA, MPPED2, SERAC1, NXPH2, AHCYL2, PTHLH, PPP4R3A, LIFR, ERC2, RHBDL1, DCLK2, SIPA1L3, ZNF451, SGCD, RASGEF1C, AKAP7, TRAPPC9, OSM, GRID2, GAP43, SRFBP1, NLRP9, STK32A,
DCBLD1, NMNAT2, NVL, LMTK1, JADE2, RCL1, SDF2L1, PAPPA, ANK2, CFAP65, IQSEC3, MYO16, FAM135B, MUC16, TBC1D5, SHC4, CD44, APPBP2, VWA3B, CSF1R, CDH10, ARHGEF28
